Organism: Homo sapiens
Source: Harmonizome dataset CCLE Cell Line Gene Expression Profiles
Set type: cell line
Association: gene-cell line associations by differential expression of gene across cell lines
Measurement: gene expression by microarray

High expression (218):
C16orf89, TG, MXRA5, KCNJ16, ARL9, MRC2, NRK, TMEM130, DIO1, SST, CCDC85A, IPO13, BPNT2, SLC5A3, FZD6, PKNOX1, FOXE1, CALCB, PDE1A, DMRT3, TPO, STATH, ULBP3, CA13, PPP1R1C,
SEMA6D, SEMA3E, OTOS, KLHDC8A, GPX3, PDIA3, EPB41L5, MAP4K5, FZD1, ZCCHC12, ABCA8, SLCO1C1, PDE3A, PDK4, KRT27, EFCAB13, RDH10, ACLY, PDE4D, DOCK1, PCSK1, KLRA1P, ADGRG1, HSPA12A, PRKCZ,
TBL1X, ARMCX2, CYP17A1, CDC42EP3, NMB, SEC23A, CNTN6, PYGM, TCTN3, COL14A1, CFI, FNDC1, LINC00102, CFHR2, ATL2, SLC8A1, INAFM1, TMEM167A, CFH, ZNF436, NKX2-1, TENT4B, IL1R1, PPARGC1A, TOX4,
SAR1A, THBS3, SLC25A32, GGT5, SLC14A2, P4HA1, GOLM2, BMPR2, YTHDF3, MBIP, PRDM16, SERTM1, ARMCX3, NR3C2, CRLF1, SPHAR, LOC100131691, FAM13C, HTN3, PORCN, LONRF2, UBE4B, ITFG1, TMEM100, TRAM1,
SLC39A10, LRP12, PLD3, ITGAV, MXRA8, TSPAN18, DNAJC22, DAD1, DAPL1, IDO2, TSC2, NPW, TM9SF1, SFRP1, HBEGF, SLIT3, TMEM165, USP8, NAB2, P4HB, TSPYL5, IDO1, KRT86, RANBP17, SFTA3,
PRAF2, OASL, NETO1, LYSMD3, GRIN2A, RHOBTB3, CA11, CRELD2, DCSTAMP, ST8SIA4, ST6GALNAC3, KCNE4, TMED2, DLX2, SHE, PPP1R3B, TMEM169, P3H1, POM121L9P, RUFY2, CGNL1, GAA, SORBS2, SNCG, TREM1,
TMEM59, BFSP1, GCNT1, MMRN2, CNTN5, RASD2, AFAP1L2, CARMN, IGFBP4, INSC, RAPH1, ZNF365, NELL2, SGIP1, ZYG11B, PARD6B, PTPRE, RAB11FIP2, SHISA6, AFF4, SIK1, SALL2, CDKL1, CLIC2, KLHDC2,
PPP1CB, HIBADH, ENTREP1, XKR4, LIX1, PDGFRL, STRN3, INSYN2A, KPNA6, DGKI, HEXA, HECTD2, IGFBP5, KERA, RHOB, TAS2R10, SLC44A5, PAM, NEMF, ACSM5, SULF1, CLCN4, NYAP2, LGALS3BP, STON1,
SLC26A2, SNAI1, ALDOA, FRZB, RAB36, CHM, SCARB2, SEC23IP, LRP5L, SLC30A5, ADAM10, CYRIA, TMEM144, ST13, LY6S-AS1, TSPAN12, OSTC, PTPRJ

Low expression (516):
KIR2DL3, PLAC9, PHGR1, TADA2A, LINC00299, CHAD, SPICE1, SP6, RAB40A, CALCR, NME9, KRT9, RHCG, GDPD2, IFI27L1, C8orf74, MPIG6B, LORICRIN, TACR3, MIR497HG, PSORS1C1, AGRP, DCD, A2ML1, ZMYND10,
PRDM12, SPRR3, CACTIN, APOM, GCNT7, LILRP2, KCNA3, PRKAR1A, TNR, C6orf136, NOXO1, LRRC25, GPR21, SNTG1, MRPL14, WDR93, NFKBIE, SENP3, LILRA5, MRPS22, USP2, LOC284395, ZAR1, FGL2, LOC100505918,
KAT5, SYCE3, MYL3, ITPK1, SNAP91, PNPLA5, XGY2, CACNB1, TLR10, DNAJB13, CHRD, TP53AIP1, CNTFR, CST6, LAMA3, TMPRSS13, APBA3, RNASE2CP, MRPL48, LINC00593, PRDM11, ASCL2, SLC1A7, PMCHL2, AQP10,
WIZ, COQ3, CCKAR, DHPS, TUBB1, LOC151174, LOC100133461, CYSRT1, FCGR3B, FANCE, APCS, MAGEB1, DCHS1, ECSCR, C22orf42, DGCR5, PNLIPRP2, KRT1, PRR34, GMIP, DOT1L, RABL6, CCDC177, ONECUT3, ZNF341,
SLC35G3, KRT84, CDHR1, TEX56P, NOVA2, SERPINA4, TNFSF18, CCL17, GALNT13, MEA1, SIGLEC8, TPRN, ZNRD2, VSX1, ALPI, CDCA7L, LSP1, AQP7, APOC3, FARS2, ZSCAN20, SPI1, RAD23A, NEFM, TSNARE1,
SSTR4, SLC18A1, MUC13, MASP2, LOC100130357, NOL7, LOC389332, RBFOX3, GPRIN2, SLC10A1, MYO19, GUCY2F, SSTR3, HPCA, TAF6L, TSSK6, PSMG2, FCRL3, MAP4K2, LOC284661, AARS2, TEX101, LRRC55, LOC284865, TDP1,
NELFE, NYAP1, ZDHHC19, C1QTNF12, LMX1A, PCP2, ABCB4, ITGAL, PRRC2A, CASS4, GZMK, IGHMBP2, EOMES, HNRNPUL2, HCK, ADAM21, FSCB, SLC13A5, RAD9A, CHRND, CFAP100, PRODH2, ESPNL, RASL10A, SMYD1,
PROZ, TM4SF5, PLPPR1, AA06, DXO, SIGIRR, PRSS22, CSH2, LINC00163, BRD4, LMOD2, UMPS, PIK3R4, SPDEF, UQCC3, PNMA8B, ROBO4, EDDM3B, C10orf67, FBXL19-AS1, TRMT10C, B3GAT1-DT, ADAM20, TMIGD2, TRIM10,
CLP1, PTPN23, SNW1, CCT8, POLR2G, DHX16, UCN3, CASP5, SLC6A17, VTCN1, MYORG, DDB2, TMEM272, ASPRV1, SLC6A19, TEKTL1, SHOC1, OARD1, EPHX3, XIRP2, PRPF19, VMO1, REPS1, HAAO, CAPZA3,
INTS4, CTSG, MEP1A, CIROZ, DNAJB8, MCEMP1, DNAJC13, YJU2, MYO15A, C11ORF48, PPAN, PEX16, MED19, SPINK1, CRYBB1, FKBPL, ANAPC15, VPS52, CIMAP1D, PTCH2, IL36RN, ESR1, CELA2A, BPIFA1, ALDOC,
FPR2, RNASEH2C, SF3B2, FLJ32955, CRLF3, KCNN1, LKAAEAR1, RNF183, C1orf21, VWA3A, ASB2, CYP1A1, SCN5A, RAMP1, SMCO3, ADH6, NKD1, ZNF366, DPPA2, CCDC198, ADGRL3, SART1, LOC100507642, CHRNA2, SLC12A3,
LOC100130100, MAD2L1BP, CEP63, SIM1, LOC731424, SLC16A11, INTS5, SHCBP1L, RBFOX1, ARMC12, TTC9C, SLC5A11, UPK1B, ZBTB3, EEFSEC, LOC100506558, LINC02873, GUCY2C, DAXX, C1QA, GPR26, MSC, HAPLN2, OR2C3, DYNLT5,
REG1A, SMTNL2, TPPP2, UMODL1-AS1, IFNA5, HMBS, CR1L, DIO3OS, COA4, VPS37C, LY6G6C, COL11A2, GPR31, RDH16, MTCL3, SP5, ACAN, LOC340357, SERPINA6, KLK5, IGSF6, TTLL4, MRPS18A, FANCG, RHO,
DCC, PPBPP2, NKG7, PPP1R17, TOPBP1, CDH23, RAMP3, MRPS18B, BPIFA3, KIFC1, RNF186, MMP15, RAD18, HAO2, TRMT61A, PTH2, NUDT2, IL18BP, SS18L2, TSPAN32, PWRN1, NELFB, LSM2, CUL9, DRD5,
PLA2G4F, P2RX2, EXOSC8, CHRM2, NYX, PDCD1, CEP250, NDOR1, SNRPC, TAF10, KCNC4, PHYHIP, TIMM29, CXCL14, ANKFN1, DNAH3, TRAIP, ESX1, ACTN3, WFDC11, LSM14B, GNAO1, KXD1, PSMG4, GSTZ1,
ZNHIT3, GZMH, ZSCAN12, LOC100505938, FERMT3, GEMIN4, CASR, SYT9, SLC38A11, RTRAF, FFAR4, ZNF408, RPA1, LOC100130264, OSM, RGMA, MMAB, F11, RELA, FAM185A, VSIG2, CHRNE, PCCB, GCDH, TRAF3,
LOC286114, PON1, NIT2, LYPD3, ANKRD53, MYH7B, DNTT, ATG3, PTGER1, CTDP1, MRPL3, CFAP410, SPACA9, KCNH4, RLN1, C1orf87, KLK1, MRPL18, FRAS1, TEDC1, TRIM26, TTC31, PCYT1B, EEF1E1, NTNG1,
IGHV1-2, CWC15, TMOD4, GPR37L1, ALX3, TDP2, POC1A, MFAP5, HMGA1, LENEP, SFMBT1, KCNA5, PSMA3, CMBL, TJAP1, CHRNA10, ZMYND19, CIMAP3, CNTROB, SGTA, MC3R, ZNF653, TACR2, LINC00523, CATSPER3,
SPATA24, MTMR14, CAPS, ERAL1, ACYP1, PLA2G2E, ACHE, CEBPE, OR3A3, CALML5, FHDC1, SPHKAP, CACNG4, TRAF3IP2-AS1, MEN1, ABCA17P, ATOH1, CARD14, TRIM51, DYNC1LI1, ASIC3, C15orf62, TSPYL6, PIRT, SLURP1,
RABL3, CYMP, LOC100506571, MPO, TOMM6, CCDC190, METTL27, SLC66A1LP, ABT1, LRIT1, AICDA, GMEB2, LOC100130331, WIPF3, ADRA1D, GSK3A, SCAF1, SELENOH, BCAT2, SP7, KCNK16, DISP3, FBXO24, LARGE2, PPP2R5C,
OR10H1, SH2D5, CCNP, VARS2, FAM170A, MRPL49, TRAPPC4, LTO1, NTN1, FHIP1B, RMC1, TRHR, TBC1D21, TCP1, ASB10, HSPB2

Set: ML1
Human acute myeloblastic leukaemia cell line from human peripheral blood. Morphology: Myoblast. (BRENDA Tissue and Enzyme Source Ontology, BTO_0001884)
